# Batf3 (basic leucine zipper transcription factor, ATF-like 3) (part 2 of 2)

Organism: Mus musculus
Source: TFLink, small- and large-scale evidence

Targets, continued:
Nedd9, Tuba1c, Pigc, Pdk2, Wfdc3, Psma6, Pfn4, Mtfr2, Lime1, Znrd2, Setd1b, Mga, Acadvl, Marchf9, Mtres1, Xpnpep1, Cd300lf, Tmem222, Ppa1, Rnf6, Pcid2, Tmem203, Accs, Fam110a, Daglb,
U2af1, Tmem131, Prepl, Mlh1, Clec4a2, Ptdss2, Slc12a7, Eif4b, Pola2, Snx19, Vps54, Hsbp1, Tmem14a, Rnf114, Tars2, Arl10, Thnsl1, Tesk2, Zfp212, Whamm, Map2k4, Gpc2, Rab21, Trim41, Irf9,
Aebp2, Ppp2r5e, Tmed2, Gadd45a, Hnrnpa3, Phlpp2, Tdrd7, Gabbr1, Icam1, Tmem175, Psmd1, Mlst8, Pdcl3, Far1, Irf2bpl, Gm28043, Tnik, Golm1, Ggnbp2, Ippk, Cwc22, Ptger1, Ube2d3, Thap12, Eif2b4,
P4hb, Ptger3, Tmco6, Ergic1, Ints10, Txndc9, Tbc1d7, Was, Zfp658, Ccnc, Carmil1, Pdcd4, Lmln, Ptbp3, Sp2, Prdx4, Txnrd3, Asb8, Mbd2, Knstrn, Rwdd1, Ppp1r15a, Abcb9, Glce, Pgam1,
Ptpn22, Skil, Sass6, Slc25a39, Helz2, Mrps15, Tgfbr3, Dclre1c, Ica1, Gpr31, Cenpx, Ercc2, Usp28, Tbc1d8b, Atg10, Ppil6, Pbld1, Dhx15, Cggbp1, Fhit, Txlng, Gm10392, Cptp, Milr1, Atp6v0e,
Xpnpep3, Esam, Mcc, Eif3h, Rspry1, Lrrc27, Pigp, Radil, Lhfpl6, Phf21a, Mrpl1, Ly96, Lasp1, Gtpbp3, Tpi1, Cdk12, Hs3st3b1, Uvrag, Pgs1, Cenpv, Aktip, Hamp, Tmem38b, Rab11fip3, Slc39a6,
Ifitm6, Atp6v1b2, Isl2, Ifi27l2b, Fam110b, Setbp1, Vwa5a, Dolk, Plekhh3, Themis, Prmt7, Cmah, Rps6ka3, Ccl22, Vma22, Yipf2, D930020B18Rik, Zbtb22, 1810062G17Rik, Fgd6, Tmem79, Etfbkmt, Hc, Sh3kbp1, Manba,
Rcl1, Trim13, Pih1d2, Spata24, Gcnt1, Rrp1, Dcun1d2, Bap1, Acap1, Spmip2, Hmgb1, Slc25a46, Esd, Hddc3, Arl2bp, Slc25a4, Tnfrsf9, Rapgefl1, Pcna, Cdc42ep4, Dut, Ralgds, Ecd, Srsf9, Pabir2,
Kcnc3, Mgst3, Orai2, Opa1, Cpm, Mcm3ap, Brat1, Ms4a4b, 6820408C15Rik, Ptprc, Sphk1, Zmpste24, Lrrc61, Akap1, Ocel1, Saal1, Cnppd1, Wee1, Fam162a, Herc6, Chmp2a, Dhrs13, Tnrc18, Myzap, Zkscan6,
Ormdl2, Pdxk, Arid3b, Gm42878, Dym, Pde12, Pigf, Sumf2, Gclm, E2f3, Nit2, Synpo, Impa2, Ppp4r3b, Cgn, Tnfsf11, Nipal3, Nkapd1, Atxn1, Tmem209, Ap1g2, Dip2a, Lig3, Ctnnal1, Pak2,
Coa6, Coasy, Atad2b, Ggct, Pold2, Ms4a4c, Zcchc7, Rbm14, Phf7, Csnk1a1, Zfp382, Cuedc2, Rragd, Tex15, Cmtr1, Kbtbd7, Pkmyt1, Cybc1, Arrdc2, Uqcrq, Zfp85, Ap1ar, Tecpr1, Nat8f4, Asxl1,
Elac1, Itfg1, Slc68a1, Zfp606, Znfx1, C2cd5, Taf7, Tmt1a, Nfyb, Smg5, Kif1a, Spats2, Cd82, Nras, Pkn3, Hid1, Hemgn, Emc3, Slc66a2, Fem1b, Zc2hc1c, Rpp21, Actr2, Txn2, Mvd,
Rab13, Hip1, Otx1, Nol11, Paqr4, Pcbp1, Ptpn6, Nf2, Nes, Bhlhe40, Ythdf2, Dhrs11, Zer1, Zfp738, Ric1, Zbtb4, Tgif1, Pmm1, Eif2ak1, Def8, Lrch3, Ipo7, Mkks, Nup107, Evi2b,
Vta1, Man1a2, Huwe1, Nip7, Acly, Rpl21, Zfp60, Commd9, Ctnnd1, Zfp383, Rnf145, Tm2d1, Hfe, Napa, Srcap, Ndufa5, Ubtd2, Cadm4, Adpgk, Pcdh1, Ell, Mapre2, Jazf1, Polr2m, Lyrm1,
Ccr5, Tnf, Aars2, Clcn2, Ubxn6, Lrrc40, Acot7, Adh5, Gapvd1, Mest, Tmf1, Hcls1, Cnih1, Cd48, Trbj1-5, Chchd2, Syncrip, Spire1, Nr1h3, Grid2ip, Dmac2, Gorab, Agpat2, Rybp, Rptor,
Ccdc191, Hps5, Anp32e, Fis1, Pdcd5, Camk2d, Tchp, Ccdc83, Atosb, Grn, Ammecr1, Cdk2ap1, Cog2, Calcoco1, Plekha5, Fbl, Ube2f, Ankdd1b, Fbxo43, Tsen15, Hk3, Dcaf6, Id1, Zpr1, Tfpi,
Trmu, Lag3, Nsun6, Epb41l4b, Vwa1, Slfn9, Cnih3, Vdac2, Perp, Vcan, Nup35, Phactr4, Zc3h11a, Cdc50a, Rfx2, Tmem25, Cog5, Mrpl43, Znrf1, Gar1, BC035044, Ganc, Cabcoco1, Rnf169, Usp14,
Abracl, Gdf11, Metap1d, Sertad2, G430095P16Rik, Ddhd1, Tspan33, Sdf4, Thoc6, Abhd11, Dnase1l3, Usf2, Entpd5, Wdr59, Chchd3, Nelfb, Sbk1, Dagla, Als2, Mrpl15, Ssr4, Cep41, Brd8, Ly6c2, Cox17,
Mrpl20, Odf2, Poc5, Zng1, Tap2, Adap1, Samd9l, Nfkbil1, Dcun1d3, Mrpl37, Gata3, Rbm19, Taf6, Obi1, Magoh, D17H6S53E, Eif5, Gatad2a, Rap1gap, F2r, Chp1, Tfdp2, Zc3h18, Cryz, Churc1,
Nek8, Dpf2, Cpsf4, Pxn, Clec2i, Lrrc42, Dffb, Msi1, Fbxo22, Ulk1, Ddx20, Cbarp, Etfrf1, Slfn3, Pcsk4, Tomm20, Hhat, Eral1, Klhl24, Prep, Naa35, Rab22a, Colgalt1, Mepce, Prdm1,
Pgap1, Ptk2b, Rpl19, Serp1, Impdh1, Il18r1, Cenph, Mia3, Nsun5, Nmnat1, Trp53i11, Ppm1f, Bmf, Atg4d, Kcnab2, Rbak, Stk38, Mapkapk5, Aste1, Nr3c2, Foxn3, Wbp2, Ppara, Acad12, Ift81,
Ube3c, Zbp1, Ankrd16, Trim14, Klf2, Abcb6, Hpn, Aard, Zfp706, Tcp1, Hlf, Ripk2, Mbtd1, Naa30, Tbata, Cd164, Kif9, Prss46, Odad1, Spata7, Aoah, Mageb3, AU041133, Dck, Slc25a17,
Epb41, Elf1, Larp1b, Fbxw5, Cyth4, Phf12, Ttc27, Cog8, Phf1, Setd1a, Ddit3, Ets1, Suv39h2, Plscr1, Nrdc, Sh2d1a, Tspyl2, Ubr4, Prrc2a, Bbs9, Frmd5, Nmrk1, Mblac2, Cnot6l, Trnp1,
Il1r2, Utp15, Bltp1, Akt3, Safb, Snx17, Gtf3c4, Ago1, Mrpl46, Nme1, Tamalin, Pcbp2, Ubr1, Dhps, Adgrg1, Ncf1, Psme2, Apmap, Ppp1r7, Lpcat3, Bard1, Usp2, Ddx59, Ubb, Tbc1d9b,
Klf13, Arhgap18, Gm6034, Ap4b1, Ralb, Krabd3, Pygo2, Eif3l, Atp6v1a, Dapp1, BC049762, Elf2, Dnajb1, Tagap, Lsp1, Topors, Tex48, Vars2, Rab4a, Qpctl, Mkrn2, Zdhhc5, Tra2b, Brf2, Gosr2,
Ddx52, Helq, Osbpl9, Cfap44, Ctdp1, Zfp36l2, Atp8b4, Fbxl5, Gcsam, H6pd, Ift52, Ankrd42, Ofd1, Decr2, Esyt1, Gpr19, Gns, Snapin, Gpr85, Cdk7, Nfyc, Dnaaf8, Dennd10, Frat2, Hsdl1,
Mfsd1, Prpf4b, Zfp451, Dhx9, Cstf2t, Paox, Smco4, Fbxw4, Pck2, Cltrn, Mapk14, Gm43302, Syne1, Nfkb2, Etfa, Ccdc186, Clic4, Srf, Aip, Gtf2ird1, Zbtb45, Zzef1, Tlk1, Ptgr2, Ptcd1,
Dhx29, Sike1, Cdadc1, Fry, Spata18, Ing2, Kif5b, Satb1, Map3k12, Mrps2, Styx, Ddit4l, Oxsm, Spp1, Cd151, Nceh1, Rps27a, Slc25a26, Szrd1, Gmcl1, Kcnd3, Rad54b, Fpgs, Nudt16l1, Foxj3,
E2f8, Galr3, Odf2l, Slc25a15, Klc3, Zmym5, Tor1aip2, Limk1, Mex3a, Cnot4, Bbs5, Iqcf1, Peak1, Ints2, Ascc2, Nucleolin, Mlkl, Dnm2, Cdc7, Ebp, Ccdc77, Tigd2, Meaf6, Lrrc57, Ddx55,
Kcnj11, Kmo, Itln1, Cd37, Kin, Ccdc171, Clcc1, Mtus1, Zfp786, Rnf185, Rmnd5b, Abl2, Psmb5, Sdhaf2, Shq1, Caprin2, Gata1, Acss2, Heatr6, Uqcrc2, Abat, Apex2, Map4k3, Ezh1, Elovl1,
Xrn2, Larp1, Rab4b, Tifa, Brd2, Ibtk, Tmtc4, Gm10715, Timm23, Prn, Insig2, Dcp1a, Ndufaf5, Morn1, Frmd8, Galnt2, Vsig8, Ccdc61, Psmf1, Rbsn, Mrpl50, Dst, Vasp, Pias3, Hdac10,
Smg1, Polk, Flywch1, Slc29a1, Or12j3, Map4k4, Mttp, Fancd2, Polr2b, Mrps24, Kmt2a, Ticam1, Slamf6, Vdac3, Cln5, Nr1h2, Nopchap1, Ctsc, Nme2, Havcr2, Asic3, Psen2, Aqp11, Rpl7a, Trappc3l,
Hexd, H2-Q7, Arid1a, Mocs2, Acaca, Ncoa4, Gstt3, Ist1, Mapt, Lyar, Mgat1, Ppih, Tmco1, Rnf123, Tfg, Chkb, Slc11a1, Rps13, Coa8, Mcrs1, Brca2, Engase, Cdk5rap3, Ctcf, Vim,
Ttf2, Tcf3, Hmga2, Rrp12, Nckap5, Prss43, Chmp6, Asb15, Exosc5, Snf8, Nek3, Gm5444, Ca7, Immp1l, Ushbp1, Mcm6, Sp4, Gypc, Slc12a9, Tent5a, Noc3l, Vav3, Rhob, Creb5, Cenpu,
Sec61a2, Marveld1, Copg1, Trappc6a, Fam222a, H1f2, Supt7l, Zfp709, Gtf2e1, Zkscan8, Gimap8, Nbeal2, Ptpn7, Pet100, Clic1, Psmd5, Rad54l2, Serpinb12, Mtmr12, Zscan20, Pfdn1, Gm9776, Anxa11, Cd5, Pigh,
Ski, Snapc4, Msh3, Supt4a, Katnal1, Gm29394, Gdap2, Rhot1, Klra2, Stoml1, Cited4, Mpp3, Brf1, Irak1bp1, Cdiptos, Ppid, Wiz, Gbp9, Arhgap15, Rfesd, Jtb, Slc30a3, Onecut1, Btrc, Entpd7,
B4galt7, Dctn4, Tnfsf14, Kbtbd4, Pprc1, Bcl2a1b, Stxbp4, Golim4, Ppm1l, Wfs1, Appl1, E130208F15Rik, Mapkapk2, Hk1, Smu1, Specc1l, Nr2c2, Tubal3, Mink1, Hint3, Zfp146, Zc3hav1l, Abhd16b, Stau1, Nf1,
Kash5, Lyrm2, Tsc22d2, Dnajb9, Mynn, Chaf1b, Snx30, Med17, Sesn3, Top3b, Tada3, Pla2g12a, Pcdhgc3, Rsl1, Hexb, Pde4d, Fbf1, Klhl9, Pole3, Tdp2, Prdx6, Ptpn3, Dnajc24, Fhod1, Dlg4,
Dhcr7, Diaph1, Thop1, Plp2, Ssr3, Tex9, Hdc, Mysm1, Wtap, Rab14, Rhoc, Net1, Cd86, Kpna6, Il13, Usp40, Gdf7, Ell3, Zgrf1, Rrp9, Man1b1, Syt11, Bag4, Bltp3b, Ankrd40,
Emsy, Cdk11b, Cep95, Stt3b, Aldh3b2, Lrriq3, Erbb3, Ifit1, Tmem138, Ccdc14, Gast, Cep85, Pcgf3, Fbxl13, Wdr81, Ulbp1, Gpr119, Smpd2, Rmnd5a, Ccdc88a, Susd3, Cacul1, Angel2, Eif1a, Pemt,
Pdzd11, Wdhd1, Tmem184c, Dennd4b, Ebi3, Ankrd48, Tcf4, Kctd18, Acaa1a, Cemip2, Sema4a, Amer1, Gdf9, Sesn1, Umad1, Axin2, Chrac1, Trbj1-1, Gramd2a, Esrp2, Smarcd2, Trio, Miga1, Katnal2, Ywhaq,
Dtx4, Ccdc28a, Itgb4, Bdnf, Tnnt1, Snx21, Rbks, Bbs12, Sin3b, Cdk13, Elac2, Necab2, Gm20449, Hdac7, Mff, Lyrm7, Edf1, Gm5148, Tpcn2, Napsa, Pik3c2a, Srl, Saxo6, H2-T23, Chchd1,
Melk, Recql5, Dph1, Chek1, Pdp1, Nfatc2ip, Tbl3, Nedd1, Or51d1, Dnali1, Slc25a11, Dennd4c, Prcp, Klk9, Slc25a23, Ccdc174, Adss1, Calm1, Fasl, Kdm5a, Suclg2, Cd68, Lsm14b, Mospd3, Immt,
Zfp119a, Echdc3, Celf2, Plekhm1, Erg28, Armh3, Vps9d1, Timm22, Sh3yl1, Ubxn4, Cyb561d2, Sgpl1, Tpk1, Odad3, Raf1, Zbtb34, Ptp4a2, Nox1, R3hcc1, Cables2, Itgb3bp, Ebpl, Scpep1, Psap, Homer3,
Dusp7, Tln1, Plec, Vti1b, Aamdc, Dclk1, Cmtr2, Hspb6, Ss18, Dnaaf19, Mlxip, Clptm1l, Plekhm3, Pkib, Uso1, Plekha2, Vezf1, Hoxb6, Mturn, Sestd1, Ggcx, Manea, Camk2a, Sec22b, Per2,
Setd7, Egr1, Rasgrp4, Ap3d1, Cep128, St8sia6, Klhl2, Dennd4a, Arl16, Pnrc2, Fmo5, Hyi, Pkp1, Dis3l2, Nab2, Tfip11, Lgi4, Bcap29, Atp5me, Siglec5, Actr1a, Haus3, Stx6, Snx16, Plekhj1,
Ntaq1, Zcwpw1, Emp1, Nectin2, Serpine1, Sox5, Naglu, Gm20715, Slc35a1, Traj39, Sigmar1, Arih2, Snx13, Nfkbiz, Selenof, Slc23a2, Baz1b, Cenpf, Tmem11, Rad1, Sergef, Atp5pf, Aldh4a1, Tex261, Anp32a,
Fth1, Trmt10c, Mapre1, Ccdc127, Tespa1, Dnajb11, Lemd3, Zcrb1, Evi5l, Hdgf, Pcyt1a, Asah1, Gfm2, Pik3ca, Map2, Adamtsl3, Rmnd1, Rad54l, Cox6a1, Ubqln4, Harbi1, Ash1l, Atad1, Faap100, Prickle1,
2010109A12Rik, Pten, Wfdc21, Tgfbr2, Bhlhe41, Smap2, Cygb, Wwp1, Dclk2, Wdr70, Adrm1, Pstk, Ptpn23, Wdr4, Amotl2, Tigit, Rnh1, Gm21992, Zfand3, Matk, Pbk, Dhx30, Tent2, Slc27a4, Ro60,
Arfgap1, Kifc1, G2e3, Pgrmc1, Hyls1, Pde8a, Angptl2, Rnf38, Dicer1, Smim3, Xcr1, Tlr11, Ccdc157, Gm17535, Pdpr, Bmx, Secisbp2l, Extl2, Dhrs7b, Cstf1, Parp11, Trim21, Mrps7, Cldn12, Defb20,
Gbp7, Noa1, Trex1, Mei4, Rnf19b, Ehmt1, Kri1, Cask, Mdh1, Gtf2h2, Gnl3l, Spty2d1, Ppp2r1a, Chsy1, Garnl3, Cfdp1, Alg10, Fech, Qki, Ifi27, Mlf1, Ripor2, Exo5, Slc18a1, Lrp11,
Cope, Psme3ip1, Twf1, Vma12, Or10a4, Rhbdd3, Mknk1, Ano7, Capzb, Ric8b, Jak2, Dbil5, Spata13, Stx4a, Med8, Cdk14, Oxr1, Tiprl, Vps52, Tmem14c, Sarm1, Sh2d1b1, Zfp938, Faf1, Senp8,
Airim, Chtf8, Ifi47, S100a3, Cdkn2d, Carnmt1, Qrsl1, Specc1, Tmx2, Klhdc8b, Zfyve19, Trpm1, Fosl2, Ankrd50, Tubg1, Emc7, Haus2, Zkscan17, Cpeb2, Pard6a, Max, Rlim, Tspear, Usp20, Cd53,
Usp8, Fcna, Gpd1l, Psma2, Plekha1, Glul, Apaf1, Ccdc66, Fbxo45, H2-T24, Rin3, Wdfy3, Fkbp3, Rps4x, Vash2, Araf, Nudcd1, Aen, Atp13a3, Pip4p2, Yes1, Gng2, Gfod2, Dctn5, Rnf115,
Mrps9, Skic8, Brcc3, Gdi1, Rap2a, Smim12, Ccdc85b, Znhit1, Calm3, Rab7, Atg12, Bloc1s5, Nub1, Ybx1, Phkb, H2-T22, Card11, Nfxl1, Kpna2, Srpra, Cpsf1, Cadm1, Fbxo25, Ccni, Nanos1,
Cdipt, Fam20b, Zhx3, Mfsd6, Rmc1, Myl4, Spdye4b, Vps45, Acsl3, Stam2, Usp9x, Fahd1, Get4, Gimap4, Apoe, Rpl4, Syne3, Ankrd10, Carhsp1, Asap1, Zfyve27, Ubap1, Prkar2a, Efl1, Zfp961,
Igsf8, Lzic, Cenpa, Cib1, Togaram1, Pnrc1, Mtf2, Tmem161b, Ccdc146, Pcbp3, Urm1, Polr1h, Sh3gl1, Dus2, Rnf2, Mon2, Exoc7, Tysnd1, Lbh, Mtnd6, Acer2, Adss2, Rbm10, Rnf141, Prim2,
Fbxo48, Pimreg, Anapc4, Hmgn3, Hdac5, Zdhhc17, Tnfaip8l1, Fbxo21, Ca12, Mrps27, Gm20422, Ampd2, Nppc, Rpl12, Map9, Rps25, Senp7, Rnf187, Bmal2, St3gal3, Nop14, Tex14, Rpl29, Emc2, Slc35f5,
Cstf3, Trbv12-2, Pter, Prr13, Cox16, Slc15a4, Zfp707, Usp22, Npr3, Mroh1, Gk5, Nop16, Dusp12, Chka, Ankrd46, Fbxo44, Mrps12, Exo1, Scml4, Tmem106b, Sult2b1, Acot13, Ppip5k1, Gjd3, Npr1,
Hes1, Actr1b, Zc3h12c, Frmd6, Rassf2, Cpa2, Rnf103, Nfic, Tnfrsf12a, Iqck, Rictor, Kpna1, Tmem229b, Armc8, Rae1, Rrm2b, Bloc1s2, Micu1, Traj7, Cacna1g, Pip4p1, Yy1, Ano6, Lins1, Snx33,
Cast, Pold1, Ddah2, Cbx4, Nbr1, Ubxn11, Gm28051, Zfp160, Zfp326, Csnk1g2, Spcs3, Zfp119b, Rheb, Acbd3, Bcl2a1c, Qdpr, Gspt1, Mapkbp1, Sltm, Cdkn3, Appl2, Trpc1, Gm9949, Pabpc1, Vps18,
Kctd13, Sfpq, Adck2, Fgd3, Pum3, Ccser2, Zfp24, Wdr44, Ltf, Slc36a2, Golph3l, Ubap2l, Efcab7, Fhad1, Eomes, Rnf166, Sumo1, Arhgap31, Eml3, Marchf3, Fam219a, Hpcal4, Dpagt1, Pfkfb2, Rbfox2,
Slc25a19, Rab30, Usp53, Cmtm2b, Chac2, Nab1, Nmbr, Inpp4a, Haus4, Tpcn1, Fam13b, Thoc1, Mapkap1, Fundc1, Pigu, Kiss1r, Xrcc1, Ewsr1, Cbx8, Ciao2b, Sri, Ddit4, Ckap5, Atrx, Sfmbt1,
Mettl8, Mid2, Trank1, Ngdn, Brwd3, Kctd12, Nek2, Psmd3, Trbc1, Samhd1, Zmiz2, Mpst, Traf1, Camta2, Atoh8, Trim27, Fuz, Gm21985, Pitpnb, Snrnp48, Fubp3, Capn3, A930002H24Rik, Adipor1, Bmp7,
Cxcl10, Smim29, Rnf167, Plekhg2, Mmp12, Rps2, Clta, Zbtb14, Socs5, Mtmr2, Bmp8b, Tab3, 2810021J22Rik, Ddx27, Gtf3a, Mmadhc, Dnajc4, Atxn1l, Zfp617, Zfp366, Agl, Tmem240, Zfp40, Commd3, Mettl14,
Hepacam2, B4galt4, Sptbn1, Phf11, Cbx6, Adora3, Rbmxl1, Wdr83, Cd55, Wdr48, Sdhb, Rag2, Fxyd4, Plat, Trappc11, Gclc, Pam16, Mettl5, Snap47, Usp12, Tet3, Lef1, Ube2w, Pcnp, Bud31,
Ccng1, Dusp2, Rad52, Srd5a3, Zfp472, Scaf11, Hscb, Paqr7, Atp1a2, Otud1, Paxx, Dlk2, Ocrl, Antxr2, Rab40c, Lyz1, Ik, Ccdc162, Sppl2a, Ccna2, Zfp568, Vps4a, Als2cl, Cdk1, Rab11b,
Oxct1, Spag5, Arl5b, Gm10961, Tmem170b, Ints3, Tmem230, Csgalnact1, Cnbd2, Zscan26, Atg2a, Mns1, Ube2v1, Echs1, Tmc3, Rpl22, Arhgef37, Sav1, Cpne5, Sla2, Map3k4, Tut7, Hif1a, Ppfia4, Snrpd2,
Gpr84, 4930519P11Rik, Dmpk, Slc2a3, Marchf1, Nup42, Lypla2, Cox7a2, Adprs, Acbd4, Ifi27l2a, Hinfp, Rap1b, Trappc9, Dlgap3, Dlx1, Mrpl49, Actr3b, Atp6v1g2, Arhgef40, Nvl, Ecpas, Arpc3, Ncapd2, Eif5b,
Zfp623, Ech1, Trappc5, Btbd7, Ywhah, Mlec, Epha2, Nif3l1, Slc35e1, Deaf1, Tubgcp6, Cpsf6, Bpnt2, Sdf2l1, Prmt9, Tmem63b, Apba1, Hnrnph1, Unc119, Caprin1, Kif23, Adam17, Stard7, Tnfrsf14, Arhgef7,
Ints13, Fyco1, Gbp8, Ubxn1, Cfap210, Rtraf, Sertad3, Dyrk1a, Mtx1, Hars2, Atp5mc3, Cep290, Crlf2, Nsun4, Ctdspl2, Tmem35b, Kxd1, Rnaseh2b, Ddhd2, Nudt18, Cebpz, Pgls, Tor2a, Ubox5, Nphp4,
Lrp12, Nedd8, Fam185a, Pdgfa, Dtx2, Plscr3, Tmem135, Zfp420, Sec61b, Nlrp1a, Tjap1, Cntrl, Stom, Ms4a3, Itfg2, Mcee, Tmem80, Ddn, Ezh2, Oma1, Alkbh4, Fcor, Zdhhc4, Ssbp2, Gnl3,
Copb1, Tbc1d10b, Lipt1, Mpp7, Pik3r1, Spast, Ndufaf8, Isg20l2, Mindy1, Dhx8, Rps18, Fam90a1b, Preb, Ttc19, Vps37d, Plce1, Brsk1, Ppp1r9b, Cbl, Tyw1, Bdp1, Cnr1, Cfh, Rab2a, Pigs,
Ier3ip1, Lancl1, Zfp708, Ccpg1, Ankfy1, Kdm7a, Ice2, Use1, Mdm4, Rpa3, Capn10, Cdca2, Gins2, Ran, Zfp395, Gpr176, Tmem234, Ifrd2, Eri2, Ganab, Unkl, Mgst2, Tmc6, Eif6, Fdft1,
Top1, Tubd1, Gins4, Npl, Toe1, Or10aa3, Gpr146, Rbm27, Eif4a2, Naga, Timm44, B930094E09Rik, Fam135a, Rad23a, Ypel4, Ap4e1, A630001G21Rik, Ccdc32, Uap1l1, Psmg1, Frg2f1, Pdss1, Rps10, Ecsit, Nup50,
Zbtb37, Ankrd26, Yipf1, Nsun3, Plcxd2, Ubtd1, Zfp825, Rc3h2, Polr3d, Gm26965, Svip, Golga3, Men1, Rgp1, Aaas, Pgghg, Hspa4l, Hspd1, Dusp5, Dido1, Prxl2b, Mrpl10, Dnajc7, S100a5, Akip1,
Vps33b, Nkiras1, Gm20390, Zmiz1, Triobp, Slco3a1, Mier2, Eef1b2, Tmed3, Shisa5, P2ry10, Gmds, Zrsr2, Birc5, Pds5b, Sp5, Ubn1, Dusp11, Tff1, Larp4, Nusap1, Kdm1a, Nsmce4a, Ncoa5, Slx9,
Ppfibp1, Nudt16, Tbc1d23, Megf9, Ccnb1, Samd1, Tram1, Zfp467, Hps6, Cdh23, Phip, Mims1, Polr3h, Dnai1, Alkbh2, Sorl1, Jpt2, Rps6ka5, Atp11a, Ssr1, Mrpl21, Trim34a, Maml1, Katnbl1, Phpt1,
Ttll1, Prrc2c, Ttll11, Anln, Zfp385c, Ndufaf4, Rfk, Kras, 9130230L23Rik, Bloc1s3, Fchsd2, Glt6d2, Ptgr1, Peg10, Rabif, Armc1, Il10ra, Slc25a22, Ppp4r1, Inha, Pcyt2, Maco1, Apoo, Mrpl14, Ost4,
Twnk, Brd3, Tecr, Mecr, Cmtm7, Rita1, Hspa14, Wdr90, Taf5l, Rpia, Vpreb1a, Itgax, Rabgap1l, Psmb7, Uba5, Agtpbp1, Zfp280b, Bfar, Rap2c, Dynlrb1, Anapc15, Fancg, Atp10a, Atrip, Snx2,
Ldlrad4, Pdgfra, Fosb, Cd300c, Mrpl52, Gdi2, C2cd2, Arc, Atat1, Fkrp, Snap29, Nfrkb, 2310057M21Rik, Sppl3, Rbm48, Prc1, Scyl1, Poln, Kif24, Kcnk6, Hdhd5, Ddx56, Dap3, Usp25, Ghitm,
Phlda1, Eapp, Foxf2, Bet1l, Bcl2l12, Mettl9, Snu13, Slc39a8, Ankrd17, Gng7, Nucks1, Mkln1, Pik3ip1, Polr2e, Gpr132, Usf1, Ska3, Trit1, Wdr45, Nt5m, Galr1, Tvp23b, Pwwp2a, Hivep1, Atxn10,
Taok3, Diablo, Gphr, Mfap1b, Cyp2s1, Zfp7, Mgrn1, Il12rb1, Rnf4, Jak3, Bsg, D3Ertd751e, Xpot, Rplp2, Tlr6, Pitpnc1, Gm29427, Virma, S100pbp, Zc2hc1a, Ucp2, Pdap1, Cd80, Dynlt1, E2f6,
Niban2, Lsr, Wapl, Bcas2, Rabgap1, Snrpe, Dusp14, Mrpl13, Kansl2, Qser1, Taok1, Dnajc27, Lss, Gstp1, Cplx1, Tmem74b, Slc9a6, Taco1, Rpl35, Pi4k2a, Slc67a2, Isyna1, Wdr31, Gpatch8, Elp6,
Rrbp1, Crtc1, Pex11g, Park7, Gyg1, Ism2, Phf23, Recql, Atp5f1a, Midn, Zfp787, Xtbd1, Tgfa, Taldo1, Insr, Ddx42, Uxs1, Rsph3a, Slc32a1, Sgcb, Apeh, Tgfb2, Cep120, Dnajb12, Zhx2,
Rabac1, Dram1, Hspa13, Cox8a, Lrrc59, Bcl3, Dlg1, Taok2, Scyl3, Tardbp, Il12b, Usp43, Tctn3, Gtse1, Ska1, Sat1, Nlrp1b, Zfp458, Nlgn2, Bicd2, Cript, Top3a, Rab43, Ss18l2, Rsbn1,
Fem1a, Psma5, Zmat3, Hmgcr, Tfam, Pex6, Samd13, Prkab1, Efna1, Smad6, Ppp6r3, Shb, Thrb, Tmem177, Aatk, Kif20a, Xpr1, Hadh, Myo1g, Llph, Trpm8, Ap1s1, Irgm1, Eif4a1, Tfb1m,
Katnip, Etnk2, Ppfia3, Jmjd4, Fyttd1, Rab3ip, Nck1, Ube2i, Gtf2e2, Rpl13a, Fgf8, Tshz2, Pcdhga4, Cd33, Naf1, Trf, Zfp809, Gm10720, Nudt4, Glipr1, Cd52, Ptpn21, Fbxo42, Or2b11, Skic3,
Epop, Traj15, Actr6, Ccdc28b, Slc6a9, Sgta, Zfp593, Gpc1, C1ql4, Myh9, Plaur, Mettl28, Sgms2, Trp53bp1, Rab3b, Il2ra, Pbx3, Ift122, Serpini1, Tmem39b, Rprd2, Tubgcp4, 1810010H24Rik, Tmem158, Pgm2l1,
Aff1, Stag3, Rapgef1, Otop1, Pitrm1, Ssc5d, Fimp1, Tmem94, Ppm1b, Marcksl1, Bptf, Tpp1, Kcnj10, Hnrnpu, Sclt1, Lipa, Tma16, Luzp1, Noazfp, Gtpbp4, Map3k8, Cops7b, A330017A19Rik, Atp2b1, Eif3a,
Ppcdc, Txlna, Sema3b, Iqcc, Prpf19, Cul4b, Fxr2, Ifi214, Slc4a1ap, Slc20a1, Dr1, Mettl3, Rnmt, Klhdc1, Tmem125, Ammecr1l, Fbxo46, Rsbn1l, Resf1, Rbm22, Icmt, Ppm1g, Nol7, Enkur, Tesmin,
Fdps, Glrx3, Cyth1, Cep295, Cad, Dbp, Terf2, Unc50, Zfp688, Sms, Polr2j, Abraxas2, Itgb8, Nxt1, Copa, Rnf32, Trappc4, Ctsh, Mbd4, Ifit1bl1, Sucla2, Ermp1, Emc8, Ncaph, Htra2,
Me2, Plaat3, Prkdc, Rbx1, Htr6, Lmf2, Ccnd3, Fzd7, Hypk, Hmcn1, Snrpc, Fnta, Ankrd60, Zfp712, Phf10, Supt16, Scaf8, Maff, Bri3bp, Pgpep1, Rps29, Rcor3, Tmem219, Tbc1d10a, Farp1,
Mthfd2, Lmf1, Eny2, Cdkn1c, Erh, Pml, Mfn2, Gm26920, Kcnj8, Xkr8, H2-DMb2, Zfp275, Or10g1b, Scp2, Arfgef3, Myl6b, Elp1, Tmem168, Ntrk1, Hsd11b1, Txndc15, Cyb5r1, Fbxw2, Slain1, Phf19,
Prkx, Smyd3, Tmed4, Tomm5, Ftsj1, Tmtc3, Tab1, Slc15a3, Cdpf1, Pigm, Sfxn2, Mxd1, Plk4, Apobec3, Atp2a2, Bnipl, Sgk3, Kansl3, Dpp3, Msh5, Pilrb2, Arl6ip6, Prelid1, Odr4, Snx29,
Arv1, Tnfrsf26, Tbc1d32, Arhgef2, Stard4, Pitx3, Dhx35, Gramd1a, Arhgef4, Atpaf1, Tm9sf2, Snx1, Mtrex, Lax1, Stum, Tmem208, Med4, Kif5c, Mpzl3, Agpat1, Eif2a, Ccno, Trib1, Cycs, Cemip,
Slc2a8, Col5a1, Cd248, Gprin3, Zfp628, Sec23ip, Ptafr, Osbpl1a, Ccl26, Furin, Polr1d, Trpd52l3, Txnl4b, Flcn, Pate2, Gli1, Lsm5, Hira, Clec4b1, Mical1, Pex3, Shkbp1, Mettl25b, Dhx34, Ttc3,
Wdr3, Trim26, Msto1, Cdc40, Commd6, Ddx41, Cdc27, Papolg, Armc7, Haus8, Pde6d, Papola, Reep4, Nek9, Creld1, Mrtfa, Ddx39a, Tmbim1, Gm43552, Rfx5, Smad5, Tmem109, Myo10, Slc60a2a, Gstcd,
Med30, Cpap, Lbhd1, Gnb1l, Pars2, Cbr3, Trmt2a, Prkrip1, Tpd52l2, Ndufa6, Rasgef1a, Taf4, Tsc2, Bub3, Med22, Gde1, Lnpk, Zc3h13, Smarcc1, Rpf1, Dixdc1, Anapc5, Clcn5, Lonrf3, Arf6,
Fam216a, Zfp346, Abcg4, Inpp4b, 4930558K02Rik, Eri3, Vps16, Sepsecs, Tc2n, Bri3, Alg14, C2cd4c, Id3, Ube2ql1, Fbxl8, Gm16253, Plppr3, Vps29, Thada, Epb41l5, Bcap31, Rsrc1, Ern1, Adamts6, Prxl2a,
Ephb6, Atxn7l1, Micall1, Grk3, Naa40, Cyfip1, Zc3h3, Gm20458, Tanc2, Unc5b, Nudt6, Prx, Ikzf5, Fcmr, Gm5447, Dnph1, Ptch1, Slc7a6os, Pdlim2, Zfp207, Ifih1, Pitpna, Crem, Arl4a, Gm10644,
Rps6kb2, Ugt1a6a, 1700064H15Rik, Phf13, Mrpl55, Slc30a6, Rasl11b, Akt2, Lamtor2, Wdr53, Ccdc73, Ube2e3, Ikzf2, Fibp, Wdr62, Fpgt, Gmfg, Slpi, Fbxo33, Arrb2, Snx12, Safb2, Ndufv3, Pdzd2, Mvb12a,
Exosc1, Tmem42, Gatm, Gm5141, Stat5a, Itgae, Ctrc, Nxph3, Atp2c1, Mrtfb, Apold1, R3hcc1l, Samd4, Dync1li2, Commd1, Tdrd3, Acyp1, Mdh2, Relch, Clcf1, Arpc5l, Gm43720, Trim62, Dock11, Lrrc1,
Rdh1, Sema4d, Cdon, Ppan, Chd7, Urod, Gm43191, Frs2, Crebzf, Capza2, Ovca2, Nrde2, Sgo2, Yipf3, Lrrc46, Fnip2, Tnfrsf22, Pi4k2b, Gapdh, Clk4, Itga3, Pde9a, Hemk1, Incenp, Pofut4,
Stab1, Dgat1, Bcas1, Zbtb6, Oat, Zfp874b, Rffl, Tacc3, Ssh3, Tmco4, Phf11b, Myo9b, Abitram, Taf5, Stard6, Azin2, Herc3, Klf4, Cd28, Zbtb33, Inpp5a, Eif2b3, Rab8b, Soat2, Uqcc2,
Stx2, Mtif2, Ldah, Cdc37l1, Pglyrp2, Trappc2b, Ddx49, Bcl7b, Gpr18, Dcaf7, Lonp1, Slx4ip, Hnrnpf, Gm10382, Tmc8, Pag1, Pigb, Arhgap17, Ppcs, Scgb1c1, Zfp260, Panx1, Zfand1, Vkorc1l1, Stk25,
Fitm2, Ddx51, Nup88, Tlr2, Itprip, Nadsyn1, Stard10, Psd4, Trim2, Rpusd4, Top1mt, Trbv1, Nle1, Ttc39d, Kcnk5, Thrap3, Atf5, Kdm4b, Ythdc1, Emc10, Mad2l2, Myo18a, Wdr77, Crhr2, Mcoln2,
Serpinb6a, Zmym6, Tppp, Armcx6, Rpp14, Wdr13, Hmox2, Wdtc1, Washc5, Plcb4, Glyr1, Tagln2, Sun2, Baz1a, Armh1, Cdc25a, Lonp2, Hivep2, Tle1, Chm, Anxa6, Mrto4, Sdcbp, Smarca5, Itprid2,
Grpel2, Iqgap2, Zcchc4, Dctn2, Sh3bgrl3, Epas1, Dnal1, Lap3, Gm2a, Rnaseh2c, Prkacb, Slc9a1, Usp33, Nrbp1, Atp6v1f, Pkn2, Pcdh17, Wrnip1, Dynlrb2, Xrn1, Gpcpd1, Zbtb24, Ubqln1, Dcps, Gbp4,
Wdr35, Nrxn2, Riok1, Syt17, Hmgn1, Kbtbd6, Dbr1, Masp2, Taf12, Lif, Zik1, Rbfa, St8sia1, Fyn, Arl13b, Man2a1, Cc2d1b, Reep3, Mzt2, Gca, Taf1, Phb2, Rbm47, Cc2d1a, Pgm3,
Mms19, Sprtn, Sec31a, Naa12, Hykk, F3, Rbbp7, Cfap263, Gtf3c1, Adcy3, Catsperg1, D5Ertd579e, Adipor2, Ctnna1, Zranb1, Gga1, Rbm25, Mbd5, Galnt11, Sde2, Prkaca, Kdm5c, Eif5a, Bcl9, Gpr35,
Cln6, Septin2, Smim13, Tmigd3, Cttnbp2nl, Ccdc71, Efhd2, Kif2a, Slc35b1, Acot9, Dusp23, Mapk1, Tnfaip8, Champ1, Prdm11, Galnt10, Cog7, Dpp9, Tmem129, Stx7, Lair1, Tll2, Bcl2l13, Rsph4a, Ect2,
Nup37, Flad1, Gm29094, Bud13, Ppp2r3a, Ubl7, Or11g1, Mettl6, Tbxas1, Szt2, Pdlim1, Lamc1, Smpd3, Slc25a42, Rhobtb2, Gpr155, Rnf138, Zfp94, Rex1bd, Uchl5, Mesd, Coq2, Cacnb4, Bbof1, Cyrib,
Mrps17, Tnfsf13b, Usp5, Tspan13, Vps4b, Mid1ip1, Rtl5, Haus6, Atp5pd, F8a, Tmem154, Zfp68, Mapk7, Tmem41b, Btla, Arhgap39, Serf1, Mitf, Lratd2, Os9, Ubl4a, Espl1, Tmem87a, Fuca2, Rps19,
Gins3, Pdhx, Eya2, Rpl15, Megf8, Trim12c, Mtrf1, Tlcd3b, Hnrnpa0, Rarg, Evi5, Zfp398, Mecp2, Dad1, Timm13, Rpl38, Brip1, Jade2, Wasf1, Tpm3, Nsa2, Ergic3, Ldlr, 9530068E07Rik, Gm20604,
Rpl27, Pdha1, Copz1, Mapk1ip1, Nxpe3, Proser3, Hmgb2, Slc7a8, Lysmd4, Ypel5, Tmem192, Ripk1, Ubash3a, Smad3, Smpd4, Ldaf1, Trappc1, Sema4b, Smox, Dstn, Fkbp5, Ssc4d, Psat1, Spo11, Rilpl1,
Kntc1, Ndor1, Ap5s1, Tafa3, Rom1, Slc14a1, Smc3, Cnot10, Ctdsp2, Gstm5, Abcb8, Smpd1, Plagl2, Degs1, Mad1l1, Mideas, Zfp758, Sgms1, Trim28, Scrn3, Meis3, 3110001I22Rik, Sec14l1, Il4i1, Fkbp1a,
Tmem214, Zmynd12, Atxn2l, B3gat3, Cers2, Josd2, Btg1, Atp6v0d2, Ppp1r12a, Tbc1d13, Dgka, Dtwd1, Rasl12, Kifap3, Srp9, Tmbim6, Fmr1, Ndel1, Magohb, Pdcd2l, Cops6, Strip2, Cops3, Rab23, Rnf216,
Pramel12, Rab11fip2, Stk40, Derpc, Letm1, Rgl1, Piezo1, Mutyh, Pnpla8, Ablim2, Ccdc92, Zfp54, Ppm1a, Terf2ip, Gm21974, Hacl1, Or10aa1, Rsl1d1, Fndc3a, Aftph, Cryzl1, Bpnt1, Arl11, Ankrd33b, Efcab14,
Abca2, Cdc42, Zfp113, Vps13c, Osbpl3, Sos1, Zfp729a, Fam222b, Gsk3a, Coa7, Pdhb, Tmem97, Wdr5b, Dhx33, Grap, Heatr5a, Ccar1, Polr2g, Abi2, Metap2, Hycc2, Cdc20, Eml2, Cep112, Tmem87b,
Pigz, Itm2b, Rpl7l1, Cops9, Ankra2, Naa60, Dnajb6, Zfp446, Kif7, Stxbp3, Klhdc4, Mrpl40, Ppdpf, Mllt10, Hint2, Nbeal1, Scarb1, Slfn2, Rpl9, Apobr, Pwwp3a, Blcap, Afg1l, Zfp639, Jarid2,
Capn15, Cyb5rl, Ift46, 9930022D16Rik, Ydjc, B3galnt2, Lpin2, Traj21, Map1b, Actn1, Bend5, Epm2aip1, Gatc, Rft1, Zc3h15, Polr3b, Mbnl1, Gna12, Oscp1, Dus4l, Senp2, Spop, Rpa1, Nelfa, Phyhd1,
Eef1a1, Vipr2, Usp4, Lrig1, Manbal, Slc16a14, Ap3s1, Stk11ip, Cstb, Slc25a28, Slc35e2, Atp9b, Rps16, Hdhd2, Fndc11, Zmat2, Galnt4, Rps21, Ufd1, Vps35, Pithd1, A130057D12Rik, Fbxo31, Foxn2, Cul4a,
Atp6v1c1, Golm2, Cep57, Klhl6, Rad51c, Ndfip1, Mrs2, Atg16l2, Cab39l, Wdr75, Klhl25, Mphosph10, Poldip3, Orc6, Tmem237, Shank1, Rnf220, Apc2, Cfap298, Bola3, Mapk6, Thbs3, Sfswap, Hspa8, Vps41,
Tepsin, Nisch, Zfp12, Ctbs, Ankrd35, Tarbp2, Tbccd1, Mtarc2, Sipa1l1, Klhl3, Fem1c, Prpf39, Arhgap19, Cenpo, Mtpn, Zfp558, Cfap54, Eef1akmt1, Npdc1, Cep72, Bub1, Gins1, Cdc42ep3, Agmo, Pan3,
Psmd6, Mcrip1, Zfpl1, Lias, Cnot11, Mul1, Wdfy4, Cntrob, Syk, Hyal3, Slirp, Sapcd2, Ghr, Pdia6, Tmppe, Plek, Thap2, Mamdc4, Nfs1, Rufy2, Xrcc2, Epc1, Capn2, Rnaseh2a, Sumo2,
Dusp22, Ccdc50, Atp6v1g1, Zfp110, Sacs, Il20ra, Klhl7, Yju2b, Mtap, Gna15, Uhrf2, Tmem62, Rnf144b, Vps51, Rps27, Mmgt2, Nipa2, Dennd3, Psmc3, Narf, Raph1, Pdrg1, Ufl1, Stag2, Eif4h,
Ormdl3, Tlcd3a, Ppif, Fip1l1, Laptm5, Gtf2h1, Psmb2, Hat1, Tmem248, Zfp760, Sec16a, Gm20518, Srxn1, Fam168a, Pygb, Sntb2, Socs3, Igf2bp1, Slc7a1, Nat9, Cd244a, Polr1e, Foxc1, Utp23, Oasl1,
Spaca6, Pdzk1ip1, Snrpd1, Ap2a1, Styxl2, Wdr73, Cpt2, Atxn7l3, Uqcc1, Trmt44, Snrpb2, Zmym4, Gramd2b, Acp5, Zbtb48, Lrp1, Aqp7, Krr1, Borcs5, Bckdha, Rfc4, Arhgef1, Pkp4, Wasf2, S100a1,
Rbm20, Parp3, Sectm1b, Traj49, Ddias, Ifi207, Ap2s1, Zfp710, Hectd1, Eefsec, Skp2, Mycn, Cfap52, Hmga1, Styk1, Slc68a2, Sec14l2, Mrpl17, Tirap, Slc26a2, C1galt1, Vax2, Usp34, Cystm1, Rhog,
Mllt1, Zfp69, Eif3e, Mbnl2, Desi2, Smpdl3b, Zbtb7a, Insl6, Bcam, Rprd1b, Ostm1, Tle3, Tmem86a, Stk11, Kif22, Trappc13, Ubiad1, Bloc1s4, Vamp3, Cox7a1, Slc46a3, Ywhae, Dynll1, Nt5c1a, Arsb,
Mrps35, Hltf, Col6a2, Snx18, Plekha7, Cd109, Casp3, Pias1, Il1rap, Nsrp1, Pik3cd, Astl, Stambpl1, Ntn3, Ttll4, Ifngr1, Hagh, Galk1, Myl12a, Dhx37, Dnah17, Cdk5, Ahsa2, Btaf1, Lrrc24,
Hus1, Pnpla3, Dguok, Gramd4, Dennd6b, Osbp, Slc30a5, Hibch, Slc25a16, Cnih4, Gnai3, Flywch2, Plau, Asb3, Trim24, Qars1, Stat3, Naif1, Mims2, Vezt, Zfp764l1, Sil1, Ogfod1, Ccdc86, Stk38l,
Ulk2, Sh3tc1, Cbfb, Crabp2, Ssrp1, Zfp839, Enoph1, Nup155, Cdc14a, Mios, Treml6, Fbxw7, Cst7, Dis3, Cdkl2, Psmb6, Nrg4, Cybb, Rhebl1, Vps26a, Celsr1, Cracdl, Mfhas1, Glipr2, Megf11,
Snrnp25, Tmem126b, Chd1, Il4, Sit1, Tmem167b, Siae, Rin1, Aldh7a1, Spata1, Amz2, Exosc4, Acadsb, Aph1b, Or11i1, Tbc1d8, Med13, Avl9, Ddx19a, Ercc6l2, Aif1, Jpt1, Trip12, Stard3nl, Zpbp2,
Tbc1d4, Lgals8, Glt28d2, Tle4, Cish, Nom1, Hccs, Klhl18, Zfp661, Serhl, Tubb4b, Zfp940, Pja2, Slc25a53, Drg2, Eif3m, Rabep1, Zfp58, Cabin1, Plpp1, Nav3, Tnfrsf1b, Acad10, Tmem43, Wdsub1,
Alkbh6, Podnl1, Llgl2, Rfc1, Ppp1r15b, Aph1a, Dars1, Esf1, Ints4, Rbpj, Rnd3, Ifnar1, Tmem170, Slc26a10, Gmeb1, Larp7, Taf6l, Timm21, Tnpo1, Fam229b, Kat7, Ncald, Prex1, Serinc4, Slc44a1,
Traf3ip3, Ppme1, Hsdl2, Gpaa1, Snd1, Prss32, Capn1, Adam9, Mrgbp, Gm37240, Cdca7, Zfp597, Enpp5, Pnpla7, Nuf2, Sars2, Imp4, Eef1e1, Rps6ka2, Tlr7, Zfp322a, Phf14, Atp6v1h, Clp1, Fdx2,
Ctsd, Lgals7, Tmem60, Wdr24, Ubl3, Wdr12, Mrpl2, Snrk, Hes6, Galnt1, Diaph2, Ggact, Ddx23, Cirsr, Lims1, Fam3c, Ilkap, C2cd3, Wdr74, Tmprss5, Canx, Jade3, Ndufaf6, Ngb, Spice1,
Pla2g15, Trmt1, Brk1, Xrcc4, Hdhd3, Tfrc, Reck, Ube2h, Uevld, Mapk8ip3, Msmo1, Mad2l1bp, Zfp456, C8g, Dcaf15, Gpx4, Lats1, Acy1, Ndufc2, Mrm3, Calcrl, Arnt, Fanca, Nop2, Nfatc2,
Gmpr2, Smim10l1, Dnttip2, Sult1a1, Triap1, Cers4, P2rx5, Zwint, Tut4, Gusb, Plod1, Ndufb11, Ido1, Taf10, Lrfn4, 1500011B03Rik, Qtman, Zfp768, Rbm42, Cdk5rap2, Srp19, Tm9sf3, Ltn1, Pigq, Rcsd1,
Usp16, Ciart, Slamf7, Fcgr4, Pskh1, Letm2, Parp8, Abce1, Ubr7, Trdmt1, Mki67, Ppp1r16a, Aatf, Klf5, Mxra8, Gm42674, Irgm2, Crls1, Gm20479, Col15a1, Map2k7, Psmc3ip, Mthfr, Atm, Fas,
Hmces, Shf, Zfp672, Cwf19l2, Fbxo28, Ikbip, Vmn1r4, Ube2g2, Acbd6, Pgm2, Mboat2, Alkbh3, Vps13a, Sowahb, Dnajc5, Zdhhc2, Il7r, Nudt2, Aifm2, Zdhhc12, Pak1ip1, Senp3, Ints1, Ascl4, Prickle4,
Fancm, Slc25a29, Rai14, Tpr, Clint1, Fbxo36, Gpatch11, Parp9, Cenpc1, Klf11, Trip13, 2010315B03Rik, Rab3a, Atp6v1e1, Pwp2, Tmem33, Chchd5, Epb41l2, Erlin1, 4930553M12Rik, Tle6, Xpa, Timm17b, Endod1, Scrt2,
Rassf1, Rab11fip4, Mrpl39, Crmp1, Alg6, Ehd4, Osr2, Abcc1, Arpc4, Lekr1, Keap1, Cuta, Cltc, Fgfrl1, Dlst, Lpcat1, Rdh14, Crebl2, Hipk1, Smyd5, Slc6a6, Cep152, Zscan2, Man1c1, Ankrd9,
Gtf2h3, Riox1, Cavin3, Trap1, Napg, Skic2, Lsm2, Dld, Rasl11a, Afg2a, Gm27029, 4921504E06Rik
